Sensorimotor neuropathy
Homo sapiens, Human Phenotype Ontology gene annotations

Identifier: HP:0007141
Synonyms: Mixed polyneuropathy; Nerve damage causing decreased feeling and movement; Sensorimotor peripheral neuropathy
Parent terms: is a Peripheral neuropathy

Genes with this phenotype in their diseases (107):
- ABCD1 (ATP binding cassette subfamily D member 1): X-linked cerebral adrenoleukodystrophy (ORPHA:139396, frequent)
- ABHD12 (abhydrolase domain containing 12, lysophospholipase): PHARC syndrome (OMIM:612674)
- ADA2 (adenosine deaminase 2): Sneddon syndrome (ORPHA:820, very frequent)
- AFG3L2 (AFG3 like matrix AAA peptidase subunit 2): Early-onset spastic ataxia-myoclonic epilepsy-neuropathy syndrome (ORPHA:313772, frequent); spastic ataxia 5 (OMIM:614487, 1/1)
- AHCY (adenosylhomocysteinase): S-adenosylhomocysteine hydrolase deficiency (ORPHA:88618, occasional)
- AIFM1 (apoptosis inducing factor mitochondria associated 1): X-linked Charcot-Marie-Tooth disease type 4 (ORPHA:101078, very frequent)
- AMACR (alpha-methylacyl-CoA racemase): alpha-methylacyl-CoA racemase deficiency (OMIM:614307, 1/2); Congenital bile acid synthesis defect type 4 (ORPHA:79095, frequent)
- ARHGAP19 (Rho GTPase activating protein 19): Charcot-Marie-Tooth disease type 2KK (OMIM:621466, 1/1)
- ATP1A1 (ATPase Na+/K+ transporting subunit alpha 1): Charcot-Marie-tooth disease, axonal, type 2DD (OMIM:618036)
- B2M (beta-2-microglobulin): Variant ABeta2M amyloidosis (ORPHA:314652, occasional)
- B4GALNT1 (beta-1,4-N-acetyl-galactosaminyltransferase 1): Autosomal recessive spastic paraplegia type 26 (ORPHA:101006, frequent)
- CLCF1 (cardiotrophin like cytokine factor 1): cold-induced sweating syndrome 2 (OMIM:610313, 1/1)
- CLP1 (cleavage factor polyribonucleotide kinase subunit 1): Pontocerebellar hypoplasia type 10 (ORPHA:411493, frequent)
- COA3 (cytochrome c oxidase assembly factor 3): mitochondrial complex IV deficiency, nuclear type 14 (OMIM:619058, 1/1)
- COA8 (cytochrome c oxidase assembly factor 8): mitochondrial complex IV deficiency, nuclear type 17 (OMIM:619061, 3/6)
- DHH (desert hedgehog signaling molecule): 46,XY gonadal dysgenesis-motor and sensory neuropathy syndrome (ORPHA:168563, very frequent)
- DNAJC3 (DnaJ heat shock protein family (Hsp40) member C3): Juvenile-onset diabetes mellitus-central and peripheral neurodegeneration syndrome (ORPHA:445062, frequent)
- DNM1L (dynamin 1L): Autosomal dominant optic atrophy, classic form (ORPHA:98673, frequent)
- EMILIN1 (elastin microfibril interfacer 1): neuronopathy, distal hereditary motor, autosomal dominant 10 (OMIM:620080, 1/3)
- FDX2 (ferredoxin 2): mitochondrial myopathy, episodic, with optic atrophy and reversible leukoencephalopathy (OMIM:251900)
- GALC (galactosylceramidase): Late-infantile/juvenile Krabbe disease (ORPHA:206443, frequent); Adult Krabbe disease (ORPHA:206448, occasional); Infantile Krabbe disease (ORPHA:206436, very frequent); 1 more
- GBA1 (glucosylceramidase beta 1): Gaucher disease type 1 (ORPHA:77259, occasional)
- GBA2 (glucosylceramidase beta 2): Autosomal recessive cerebellar ataxia with late-onset spasticity (ORPHA:352641, frequent)
- GDAP1 (ganglioside induced differentiation associated protein 1): Autosomal recessive Charcot-Marie-Tooth disease with hoarseness (ORPHA:101097, very frequent)
- GET4 (guided entry of tail-anchored proteins factor 4): congenital disorder of glycosylation, type IIy (OMIM:620200, 1/1)
- GJB1 (gap junction protein beta 1): X-linked progressive cerebellar ataxia (ORPHA:1175, frequent)
- HADHA (hydroxyacyl-CoA dehydrogenase trifunctional multienzyme complex subunit alpha): Mitochondrial trifunctional protein deficiency (ORPHA:746, very rare)
- HADHB (hydroxyacyl-CoA dehydrogenase trifunctional multienzyme complex subunit beta): Mitochondrial trifunctional protein deficiency (ORPHA:746, very rare)
- HMBS (hydroxymethylbilane synthase): ENCEPHALOPATHY, PORPHYRIA-RELATED (OMIM:620704, 1/1); LEUKOENCEPHALOPATHY, PORPHYRIA-RELATED (OMIM:620711, 3/3)
- HSD17B4 (hydroxysteroid 17-beta dehydrogenase 4): Perrault syndrome 1 (OMIM:233400, 2/2)
- IARS2 (isoleucyl-tRNA synthetase 2, mitochondrial): cataract-growth hormone deficiency-sensory neuropathy-sensorineural hearing loss-skeletal dysplasia syndrome (OMIM:616007)
- IFRD1 (interferon related developmental regulator 1): Spinocerebellar ataxia type 18 (ORPHA:98771, frequent)
- IGHMBP2 (immunoglobulin mu DNA binding protein 2): Charcot-Marie-Tooth disease axonal type 2S (OMIM:616155)
- KIF1A (kinesin family member 1A): Autosomal spastic paraplegia type 30 (ORPHA:101010, frequent); hereditary spastic paraplegia 30B (OMIM:620607, 2/4)
- KIF5A (kinesin family member 5A): Autosomal dominant spastic paraplegia type 10 (ORPHA:100991, occasional)
- LAMA2 (laminin subunit alpha 2): Laminin subunit alpha 2-related congenital muscular dystrophy (ORPHA:258, occasional); muscular dystrophy, limb-girdle, autosomal recessive 23 (OMIM:618138, 1/1)
- LIG3 (DNA ligase 3): Mitochondrial neurogastrointestinal encephalomyopathy (ORPHA:298, very frequent)
- LITAF (lipopolysaccharide induced TNF factor): Charcot-Marie-Tooth disease type 1C (OMIM:601098, 2/2)
- MCM3AP (minichromosome maintenance complex component 3 associated protein): peripheral neuropathy, autosomal recessive, with or without impaired intellectual development (OMIM:618124, 9/9)
- MME (membrane metalloendopeptidase): spinocerebellar ataxia 43 (OMIM:617018, 6/7); Charcot-Marie-Tooth disease axonal type 2T (OMIM:617017); Spinocerebellar ataxia type 43 (ORPHA:497764, frequent)
- MPV17 (mitochondrial inner membrane protein MPV17): mitochondrial DNA depletion syndrome 6 (hepatocerebral type) (OMIM:256810)
- MPZ (myelin protein zero): Roussy-Lévy syndrome (ORPHA:3115, frequent)
- MRE11 (MRE11 double strand break repair nuclease): Ataxia-telangiectasia-like disorder (ORPHA:251347, occasional)
- MT-ATP6 (mitochondrially encoded ATP synthase 6): Mitochondrial DNA-associated Leigh syndrome (ORPHA:255210, frequent)
- MT-CO1 (mitochondrially encoded cytochrome c oxidase I): MELAS (ORPHA:550, occasional)
- MT-CO2 (mitochondrially encoded cytochrome c oxidase II): MELAS (ORPHA:550, occasional)
- MT-CO3 (mitochondrially encoded cytochrome c oxidase III): MELAS (ORPHA:550, occasional)
- MT-ND1 (mitochondrially encoded NADH dehydrogenase 1): MELAS (ORPHA:550, occasional); Mitochondrial DNA-associated Leigh syndrome (ORPHA:255210, frequent)
- MT-ND2 (mitochondrially encoded NADH dehydrogenase 2): Mitochondrial DNA-associated Leigh syndrome (ORPHA:255210, frequent)
- MT-ND3 (mitochondrially encoded NADH dehydrogenase 3): Mitochondrial DNA-associated Leigh syndrome (ORPHA:255210, frequent)
- MT-ND4 (mitochondrially encoded NADH dehydrogenase 4): MELAS (ORPHA:550, occasional); Mitochondrial DNA-associated Leigh syndrome (ORPHA:255210, frequent)
- MT-ND5 (mitochondrially encoded NADH dehydrogenase 5): MELAS (ORPHA:550, occasional); Mitochondrial DNA-associated Leigh syndrome (ORPHA:255210, frequent)
- MT-ND6 (mitochondrially encoded NADH dehydrogenase 6): MELAS (ORPHA:550, occasional); Mitochondrial DNA-associated Leigh syndrome (ORPHA:255210, frequent)
- MT-TF (mitochondrially encoded tRNA phenylalanine): MELAS (ORPHA:550, occasional)
- MT-TH (mitochondrially encoded tRNA histidine): MELAS (ORPHA:550, occasional)
- MT-TK (mitochondrially encoded tRNA lysine): Mitochondrial DNA-associated Leigh syndrome (ORPHA:255210, frequent)
- MT-TL1 (mitochondrially encoded tRNA leucine 1 (UUA/G)): MELAS (ORPHA:550, occasional); Mitochondrial DNA-associated Leigh syndrome (ORPHA:255210, frequent)
- MT-TQ (mitochondrially encoded tRNA glutamine): MELAS (ORPHA:550, occasional)
- MT-TS1 (mitochondrially encoded tRNA serine 1 (UCN)): MELAS (ORPHA:550, occasional)
- MT-TS2 (mitochondrially encoded tRNA serine 2 (AGU/C)): MELAS (ORPHA:550, occasional)
- MT-TV (mitochondrially encoded tRNA valine): Mitochondrial DNA-associated Leigh syndrome (ORPHA:255210, frequent)
- MT-TW (mitochondrially encoded tRNA tryptophan): MELAS (ORPHA:550, occasional); Mitochondrial DNA-associated Leigh syndrome (ORPHA:255210, frequent)
- NEFH (neurofilament heavy chain): Charcot-Marie-Tooth disease axonal type 2CC (OMIM:616924)
- NEFL (neurofilament light chain): Autosomal dominant Charcot-Marie-Tooth disease type 2E (ORPHA:99939, very frequent); Charcot-Marie-Tooth disease type 1F (ORPHA:101085, very frequent); Charcot-Marie-Tooth disease dominant intermediate G (OMIM:617882)
- NGLY1 (N-glycanase 1): Alacrimia-choreoathetosis-liver dysfunction syndrome (ORPHA:404454, very frequent)
- OPA1 (OPA1 mitochondrial dynamin like GTPase): Autosomal dominant optic atrophy, classic form (ORPHA:98673, frequent); Behr syndrome (OMIM:210000, 1/4)
- PDK3 (pyruvate dehydrogenase kinase 3): X-linked Charcot-Marie-Tooth disease type 6 (ORPHA:352675, very frequent)
- PDYN (prodynorphin): spinocerebellar ataxia type 23 (OMIM:610245)
- PEX6 (peroxisomal biogenesis factor 6): Autosomal recessive spinocerebellar ataxia-blindness-deafness syndrome (ORPHA:95433, frequent)
- PEX7 (peroxisomal biogenesis factor 7): adult Refsum disease (OMIM:266500)
- PHYH (phytanoyl-CoA 2-hydroxylase): adult Refsum disease (OMIM:266500)
- PIGB (phosphatidylinositol glycan anchor biosynthesis class B): developmental and epileptic encephalopathy, 80 (OMIM:618580)
- PIK3R5 (phosphoinositide-3-kinase regulatory subunit 5): Spinocerebellar ataxia with axonal neuropathy type 2 (ORPHA:64753, very frequent)
- PLA2G6 (phospholipase A2 group VI): PLA2G6-related neurodegeneration, infantile-onset (ORPHA:35069, frequent)
- PMP22 (peripheral myelin protein 22): Roussy-Lévy syndrome (ORPHA:3115, frequent); Hereditary neuropathy with liability to pressure palsies (ORPHA:640, frequent)
- PNKP (polynucleotide kinase 3'-phosphatase): Ataxia-oculomotor apraxia type 4 (ORPHA:459033, occasional)
- POLG (DNA polymerase gamma, catalytic subunit): Mitochondrial neurogastrointestinal encephalomyopathy (ORPHA:298, very frequent); mitochondrial DNA depletion syndrome 1 (OMIM:603041, 1/1)
- PPIB (peptidylprolyl isomerase B): Autosomal dominant optic atrophy, classic form (ORPHA:98673, frequent)
- PPP2R2B (protein phosphatase 2 regulatory subunit Bbeta): spinocerebellar ataxia type 12 (OMIM:604326); Spinocerebellar ataxia type 12 (ORPHA:98762, occasional)
- PSAP (prosaposin): Infantile Krabbe disease (ORPHA:206436, very frequent)
- RAB7A (RAB7A, member RAS oncogene family): Charcot-Marie-Tooth disease type 2B (OMIM:600882, 1/1)
- RCC1 (regulator of chromosome condensation 1): infection-induced acute-onset axonal neuropathy (OMIM:621333, 11/11)
- RFC1 (replication factor C subunit 1): Cerebellar ataxia with neuropathy and bilateral vestibular areflexia syndrome (ORPHA:504476, frequent)
- RNASEH1 (ribonuclease H1): Adult-onset chronic progressive external ophthalmoplegia with mitochondrial myopathy (ORPHA:329336, occasional)
- RPIA (ribose 5-phosphate isomerase A): ribose-5-P isomerase deficiency (OMIM:608611)
- RRM1 (ribonucleotide reductase catalytic subunit M1): progressive external ophthalmoplegia with mitochondrial dna deletions, autosomal recessive 6 (OMIM:620647, 1/5)
- RRM2B (ribonucleotide reductase regulatory TP53 inducible subunit M2B): Adult-onset chronic progressive external ophthalmoplegia with mitochondrial myopathy (ORPHA:329336, occasional); Mitochondrial neurogastrointestinal encephalomyopathy (ORPHA:298, very frequent)
- SACS (sacsin molecular chaperone): Autosomal recessive spastic ataxia of Charlevoix-Saguenay (ORPHA:98, frequent)
- SCARB2 (scavenger receptor class B member 2): Gaucher disease type 1 (ORPHA:77259, occasional)
- SCO2 (synthesis of cytochrome C oxidase 2): cardioencephalomyopathy, fatal infantile, due to cytochrome c oxidase deficiency 1 (OMIM:604377, 1/3)
- SCYL1 (SCY1 like pseudokinase 1): acute infantile liver failure-cerebellar ataxia-peripheral sensory motor neuropathy syndrome (OMIM:616719)
- SETX (senataxin): Spinocerebellar ataxia with axonal neuropathy type 2 (ORPHA:64753, very frequent)
- SH3TC2 (SH3 domain and tetratricopeptide repeats 2): Charcot-Marie-Tooth disease type 4C (ORPHA:99949, very frequent)
- SLC25A46 (solute carrier family 25 member 46): pontocerebellar hypoplasia, type 1E (OMIM:619303, 2/4)
- SLC30A10 (solute carrier family 30 member 10): cirrhosis - dystonia - polycythemia - hypermanganesemia syndrome (OMIM:613280, occasional)
- SLC52A2 (solute carrier family 52 member 2): Brown-Vialetto-van Laere syndrome 2 (OMIM:614707)
- SPG11 (SPG11 vesicle trafficking associated, spatacsin): Autosomal recessive spastic paraplegia type 11 (ORPHA:2822, very frequent)
- SPTLC2 (serine palmitoyltransferase long chain base subunit 2): neuropathy, hereditary sensory and autonomic, type 1C (OMIM:613640, 5/5)
- TDP1 (tyrosyl-DNA phosphodiesterase 1): Spinocerebellar ataxia with axonal neuropathy type 1 (ORPHA:94124, frequent)
- TFG (trafficking from ER to golgi regulator): Autosomal recessive spastic paraplegia type 57 (ORPHA:431329, very frequent)
- TYMP (thymidine phosphorylase): Mitochondrial neurogastrointestinal encephalomyopathy (ORPHA:298, very frequent); mitochondrial DNA depletion syndrome 1 (OMIM:603041, 1/1)
- UCHL1 (ubiquitin C-terminal hydrolase L1): early-onset progressive neurodegeneration-blindness-ataxia-spasticity syndrome (OMIM:615491, 2/3)
- VCP (valosin containing protein): Autosomal dominant Charcot-Marie-Tooth disease type 2Y (ORPHA:435387, frequent)
- VPS13D (vacuolar protein sorting 13 homolog D): Autosomal recessive cerebellar ataxia-movement disorder syndrome (ORPHA:95434, frequent)
- VPS41 (VPS41 subunit of HOPS complex): Autosomal recessive cerebellar ataxia-movement disorder syndrome (ORPHA:95434, frequent)
- VRK1 (VRK serine/threonine kinase 1): pontocerebellar hypoplasia type 1A (OMIM:607596, 1/2)
- XRCC1 (X-ray repair cross complementing 1): spinocerebellar ataxia, autosomal recessive 26 (OMIM:617633, 1/1)
